microRNA set: Ptprd
Species: Mus musculus
Database: miEAA, miRTarBase mature

microRNAs (13):
- mmu-miR-26a-5p
- mmu-miR-541-5p
- mmu-miR-34b-5p
- mmu-miR-149-5p
- mmu-miR-9-5p
- mmu-miR-190a-5p
- mmu-miR-7b-5p
- mmu-miR-181a-5p
- mmu-miR-325-3p
- mmu-miR-15a-5p
- mmu-miR-30e-5p
- mmu-miR-137-3p
- mmu-let-7b-5p
